protein-disulfide reductase activity
Pseudomonas aeruginosa PAO1, Gene Ontology annotations

Catalysis of the reaction: a protein with reduced sulfide groups = a protein with oxidized disulfide bonds.

Identifier: GO:0015035
Synonyms: peptide disulfide oxidoreductase activity; peptide disulphide oxidoreductase activity; protein disulfide oxidoreductase activity; protein disulfide-oxidoreductase activity; protein disulphide oxidoreductase activity
Parent terms: is a disulfide oxidoreductase activity; is a catalytic activity, acting on a protein
Child terms with annotated genes: protein-disulfide reductase [NAD(P)H] activity (7)
Aspect: molecular function
Evidence codes: IBA biological aspect of ancestor; IEA electronic annotation

Genes annotated directly (5):
- PA1134 (hypothetical protein): enables, IEA
- dsbB2: enables, IEA; IBA
- dsbB1: enables, IEA; IBA
- PA4061 (thioredoxin): enables, IEA
- trxA (thioredoxin): enables, IEA; IBA

Genes annotated directly: enables, IBA (4):
- dipZ (thiol:disulfide interchange protein)
- dsbA (thiol:disulfide interchange protein DsbA)
- PA2478 (thiol:disulfide interchange protein DsbD)
- PA2694 (thioredoxin)

Further genes annotated to more specific terms (5):
- ahpF (alkyl hydroperoxide reductase)
- gor (glutathione reductase)
- PA4170 (hypothetical protein)
- trxB1 (thioredoxin reductase)
- trxB2 (thioredoxin reductase)
